Organism: Bos taurus
Source: Gene Ontology annotations
Aspect: biological process
Evidence codes: IEA electronic annotation

Genes annotated directly (1):
- NOTCH1 (notch receptor 1): involved in, IEA

GO term: mitral valve formation
The developmental process pertaining to the initial formation of the mitral valve from unspecified parts. This process begins with the specific processes that contribute to the appearance of the discrete structure and ends when the structural rudiment is recognizable.
Identifier: GO:0003192
Parent terms: is a atrioventricular valve formation; part of mitral valve morphogenesis
